Transcription factor: TTF1 (transcription termination factor 1)
Species: Homo sapiens
Database: ChEA3 tissue library, lymphatic
Content: genes co-expressed with the factor in samples of this tissue

Co-expressed genes (300):
PPIL4 C11orf58 SMARCE1 HNRNPR METTL14 ISY1 DDX46 CWC27 RP11-613F7.1 PPIG SAP18 UIMC1 ZC3H15 ERICH1 QRSL1 C9orf78 SLU7 RNGTT ESF1 TCEA1P2 UTP23 FAM133B DHFR2 PCMTD1P7 DNAJC8
RPL21P129 FTH1P2 RP11-318A15.7 PTMAP8 KRR1 ANKRD19P ARID4A PHF14 GPATCH11 PIN4 SAP30BP PRPF38A RTF1 OCIAD2 HMGB1P5 UPF3B RP11-461G12.2 LSM6 AC016739.2 RP11-334L9.1 RP11-876N24.1 DRC5 TCEANC2 HIRIP3 HNRNPA2B1
CWC22 ZNF836 ANP32A CTD-2132N18.3 HNRNPF TRIM34 PNRC2 RPL12P26 ATG12 TTC1 RP11-111F16.2 ATRX SYF2 MPHOSPH8 HNRNPM GMEB1 AATF EIF4HP1 SARNP TAF7 SPCS2 ARID4B GPANK1 HNRNPA1P67 HNRNPA1L3
PHAX RP11-305B6.1 SUPT4H1 SLTM CWC25 MRPS23 C17orf75 GRIK3 RRP15 MITD1 SMIM11 VTI1BP1 SOX11 CACYBPP2 CHCHD7 IRF2 RPL12P16 EIF2S2P4 CTD-2410N18.5 TMA16 POLR2J4 TMSB4X RBMX2 SET CHMP7
EIF4BP7 SUMO1 PPIL3 RP11-181C21.4 GNRHR2P1 NGDN NEMF SNRPB2 ING2 RP1-241P17.4 TASL TPT1P12 UBXN1 ERP29 ZNF804A UPRT MRPL30 AC009950.1 RP11-756G12.1 ARHGAP42P4 UBE2D3 RPL22 C9orf85 HMGN2P4 HNRNPA3P1
CCDC12 SNRPE ARL14EP MTF2 TARS3 ZCCHC10 MED19 ZNF660 UPF2 THRAP3 THUMPD1 MIX23P1 FAM177B RP11-1029F8.1 NSRP1 KRABD5 PLEKHA8P1 DDX18 RPL11 RPL7P1 SDAD1 MEA1 LYSET CMB9-22P13.1 FAM3C2P
RPL12P10 PPP1R17 PDCL3 SEPTIN7 POLR2B SDAD1P1 LDHAP4 GNPDA2 ABI1 EIF1P3 SEC62 APPL1 TRMT10B SINHCAF ZNF880 ATF1 RP11-113D6.3 H3-3A RPL22P18 RP11-270M14.1 FRG1 EEF1GP3 ILF2 DDX27 HNRNPA1P13
SFR1 AGGF1 SAAL1 RPL7P9 ZNF253 SNRPF STEEP1 SRP72 EBAG9 RP11-849F2.7 IDNK ABCD1P4 XXBAC-BPG181M17.5 ERGIC2 FAM24B VPS72 RPL36A-HNRNPH2 RBM8B CCDC191 POLR1F SUMO2P7 SAXO6 ACTR3 ZMAT2 ZNF671
HNRNPA1P43 TPRKB RPL21P40 HRK RBM8A PSME3IP1 PHF5A RPL18AP3 DBR1 WDR76 RPL21P106 ZNF567 HNRNPH2 RPL12P42 CETN3 GGNBP2 DNMT3A AC079776.4 TNFAIP8 GPALPP1 DENR INIP HMGB1P8 GPR82 RPP30
TTC19 APOBEC3C CCDC28A PACC1 LYRM7 WBP4 FSAF1 TUNAR HMGN1P37 RPL26P31 ACTR8 CFDP1 LSM3 PDCD7 SMARCB1 NME6 RPL7P16 RP11-49K24.6 RP9 MED1 CNOT8 RP11-36C20.1 CBX3 ZNF397 FDXACB1
DDX50 EIF4A1P10 TXNL1 SLC5A10 PDHB MTFMT RFC1 RPL39P5 TMEM151B HNRNPDL CNOT7 UTP6 RNASEH1 SNW1 HNRNPA3 DYNC1LI1 RP11-356M20.2 RP11-341N2.5 RP11-157G21.2 USP1 SNRNP35 KRCC1 PRPF40A RPL12P27 ACTL6A
RPS10-NUDT3 FABP5P1 LTO1 USP27X TSR2 FTSJ3 MAGOHB NUDCD2 MYO1E ATPAF2 EEF1GP1 GAPT NBPF25P RPL17P33 RP11-344P13.3 AC009963.5 RP11-701I24.1 CHD7 TRIM60P18 YBEY CDCA7L UBE2D2 RP11-771F20.1 ATP6V1E2 SNX29P1
